Organism: Homo sapiens
Source: miEAA, miRTarBase mature

microRNAs (99):
hsa-miR-767-5p, hsa-miR-1914-3p, hsa-miR-6785-5p, hsa-miR-149-3p, hsa-miR-5047, hsa-miR-501-3p, hsa-miR-4779, hsa-miR-362-3p, hsa-miR-4643, hsa-miR-4772-3p, hsa-miR-6883-5p, hsa-miR-4438, hsa-miR-552-3p, hsa-miR-3689a-3p, hsa-miR-4314, hsa-miR-4747-5p, hsa-miR-6774-5p, hsa-miR-6738-5p, hsa-miR-6721-5p, hsa-miR-335-5p, hsa-miR-3941, hsa-miR-6821-5p, hsa-miR-215-5p, hsa-miR-6741-3p, hsa-miR-7106-5p,
hsa-miR-8485, hsa-miR-4481, hsa-miR-3151-5p, hsa-miR-8085, hsa-miR-3150b-3p, hsa-miR-5194, hsa-miR-7156-3p, hsa-miR-6734-5p, hsa-miR-4684-3p, hsa-miR-5681a, hsa-miR-1296-3p, hsa-miR-486-3p, hsa-miR-1825, hsa-miR-6743-5p, hsa-miR-328-5p, hsa-miR-3689b-3p, hsa-miR-4745-5p, hsa-miR-650, hsa-miR-1249-5p, hsa-miR-5093, hsa-miR-4722-5p, hsa-miR-3612, hsa-miR-4441, hsa-miR-4433b-3p, hsa-miR-4638-5p,
hsa-miR-4688, hsa-miR-4695-3p, hsa-miR-7151-3p, hsa-miR-6890-3p, hsa-miR-1307-3p, hsa-miR-1304-3p, hsa-miR-4277, hsa-miR-6760-5p, hsa-miR-6783-5p, hsa-miR-502-3p, hsa-miR-9500, hsa-miR-5582-5p, hsa-miR-6871-5p, hsa-miR-1273h-5p, hsa-miR-1225-5p, hsa-miR-4710, hsa-miR-584-3p, hsa-miR-4708-3p, hsa-miR-4493, hsa-miR-603, hsa-miR-4784, hsa-miR-665, hsa-miR-3689c, hsa-miR-5196-5p, hsa-miR-4753-5p,
hsa-miR-1301-3p, hsa-miR-6799-5p, hsa-miR-5193, hsa-miR-6779-5p, hsa-miR-3184-5p, hsa-miR-30b-3p, hsa-miR-4660, hsa-miR-6853-5p, hsa-miR-4789-3p, hsa-miR-192-5p, hsa-miR-6809-5p, hsa-miR-6797-5p, hsa-miR-6754-5p, hsa-miR-4433a-3p, hsa-miR-4284, hsa-miR-125a-3p, hsa-miR-4728-5p, hsa-miR-26b-5p, hsa-miR-1306-5p, hsa-miR-4270, hsa-miR-6731-5p, hsa-miR-6780a-5p, hsa-miR-423-5p, hsa-miR-329-3p

microRNA set: NPTXR
